# positive regulation of oogenesis

Organism: Drosophila melanogaster
Source: Gene Ontology annotations
Aspect: biological process
Evidence codes: IMP mutant phenotype

Any process that activates or increases the frequency, rate or extent of oogenesis.

Genes annotated directly (2):
- Mkrn1 (Makorin 1): involved in, IMP PMID:31009498; IMP PMID:31978041
- Orcokinin (orcokinin): involved in, IMP PMID:34742859

Identifier: GO:1905881
Synonyms: positive regulation of ovum development; up regulation of oogenesis; up regulation of ovum development; up-regulation of oogenesis; up-regulation of ovum development; upregulation of oogenesis
Parent terms: is a positive regulation of cell development; is a positive regulation of multicellular organismal process; is a regulation of oogenesis; is a positive regulation of reproductive process
Regulates: positively regulates oogenesis
